Organism: Homo sapiens
Source: miEAA, miRWalk GO mature

microRNAs (8):
hsa-miR-1-3p, hsa-miR-133a-3p, hsa-miR-26b-5p, hsa-miR-346, hsa-miR-484, hsa-miR-513a-3p, hsa-miR-615-3p, hsa-miR-92a-3p

microRNA set: GO0032930 positive regulation of superoxide anion generation
